Organism: Homo sapiens
Source: Rat Genome Database Pathway Ontology annotations
Evidence codes: EXP inferred from experiment

Genes annotated directly: EXP from SMPDB (21):
COL1A1, F10, F11, F12, F13A1, F13B, F2, F3, F5, F7, F8, F9, FGA, FGB, FGG, GGCX, KLKB1, PLAT, PLG, SERPINC1, VKORC1

Pathway: heparin pharmacodynamics pathway
The pathway of heparin-target interaction and of the biochemical or physiological responses to drug. Heparin is a naturally occurring anticoagulant that binds to and activates the thrombin inhibitor antithrombin III (AT). Genetic variations can cause differences in the response of the organism to the drug.
Identifier: PW:0002329
Parent terms: is a heparin drug pathway
